# AUTOSOMAL DOMINANT DISEASE

Organism: Homo sapiens
Source: Enrichr library Jensen DISEASES Curated 2025
Set type: genes associated with a disease
Resource: http://diseases.jensenlab.org/

Genes (444):
TTBK2, HIVEP2, PPP2R2B, SMARCAD1, EEF2, ZNF341, FGFR1, SDC1, PRX, CFHR5, KRT86, TBX5, SOX4, PNKD, SCN1A, SNAI2, GPC1, GNA11, CFB, TMEM240, AADAC, GNAS, HNF4A, YWHAE, CYP4F2,
KCNK9, TTR, EVC, PUM1, FAT2, ATXN7, KRT17, TGFBR2, TPP1, IRF6, THAP11, ARID1B, OPA3, PIK3CD, DSG4, APOE, AHDC1, KRT1, TRPS1, MAPT, FOXP2, AARS1, PARN, EIF4H, TWIST1,
NF2, CFH, PRKAR1A, TTN, MITF, BEAN1, ELOVL4, AFG3L2, COL4A1, TSC1, METTL27, SERPINA3, PMS2, PAX4, BEST1, ITPR1, CACNA1C, FZD9, NCF1, GCH1, GJB2, CEL, ANO5, COL2A1, STUB1,
SAA1, KCNJ11, CX3CR1, POLR1C, WASHC5, ABCA1, HBB, SRCAP, CHEK2, TINF2, EFTUD2, SDC2, ATXN3, CYLD, SCYL1, TEK, DAGLA, KCNB1, LYZ, GFAP, TSHZ1, ADNP, TP63, F9, LEMD3,
NF1, RAF1, DSP, SYNGAP1, DKC1, APOA4, CDH1, EPCAM, SDHA, PMS1, MAP2, TBL2, ANGPT1, STN1, NEUROD1, NOTCH2, ATL1, NSUN5, F2, TNFRSF1A, CACNA1G, APOC2, CLDN4, KCTD1, MED12,
POLR1D, TDP2, CFHR1, POGZ, SOX10, ASXL1, ACTB, SPTLC1, DNAJC30, FGFR2, SDHB, SPRED1, KRT6A, SELENON, PDX1, DICER1, REEP1, SCN8A, FTL, IVD, ABHD11, ZFHX3, BCL7B, TBX1, TMEM127,
SMAD4, PRKCG, TFAP2A, STX1A, KRT16, VPS37D, TGFB2, TRPC3, SMARCA4, MICAL1, KIF1B, FLNA, EGR2, SERPINI1, TP53, LMX1B, SFTPC, SCN4A, FBLN5, SAA2, MLH3, FGF10, ZEB2, KRT81, CASR,
GGCX, FRK, EXT1, CACNA1S, GJB6, SALL4, HTRA1, HBZ, TLR4, CFHR3, SMARCC2, GARS1, RELN, COL11A2, VHL, SOX2, SH3BP2, STAT3, INS, GTF2IRD2, NOTCH3, SNX14, SPR, KCNJ2, AZGP1,
NOD2, TRIM50, PTPN11, STING1, SDC3, ASPM, APPL1, KCNC3, ITM2B, COL8A1, DNAJC5, PAX2, TGFB3, ATN1, MUC5B, ACVRL1, LHCGR, PTEN, GDF2, CAV3, FGF14, KRT83, WT1, BLK, MLH1,
ALB, KRT5, CLDN3, STXBP1, PLG, C9, ENG, RYR1, ARID1A, PITX2, LZTR1, DAB1, ACTA2, FOXC1, RUNX2, MYH7, NPRL2, ABCB7, PLCG2, F13B, KCNA1, LAT2, SOX11, HS3ST6, F12,
NPRL3, EEF1A1, NLRP3, APOC3, DPP9, GCK, PRRT2, CALR, CLU, ABCA4, CST3, TBP, MAP2K1, LIPC, CLIP2, SERPINA1, BSCL2, TLR3, ABCC8, NFIX, AKAP13, FAM13A, GRM1, CACNA1A, CTNND1,
MAST1, ARMS2, CDSN, SERPINC1, ATXN10, ATXN2, HOXA13, ELOVL5, KIT, NOG, LACRT, HRAS, LMNB1, ATXN1, THAP1, ATP2C1, KRT6C, PAFAH1B1, COMP, RET, RTEL1, SFTPA1, SERPING1, DCTN1, DEPDC5,
ANK2, MYCN, CTNNA1, SFTPA2, KNG1, KCNT1, PMP22, SCN9A, DPF2, ELMOD2, PHOX2B, TUBB2B, DCD, PAX3, HNF1A, BMPR1A, TBC1D24, HNF1B, PLD3, SMARCA2, FGA, COL10A1, CHRNA2, TPM2, KLF11,
SALL1, DNMT1, MICA, FZD6, EDN3, LHX1, TMEM270, DCX, SOX9, ATP1A3, C3, EXT2, TPM3, TIMP3, GJB1, MME, KCND3, AANAT, TGFB1, LGI1, ABCA3, MSH6, FLNB, ATP11A, TCF4,
APP, ABAT, EVC2, CCDC88C, EDNRB, SDHD, KRT14, CSF1R, CREBBP, SETBP1, ELN, EP300, CYP2C9, FOXC2, ACTG1, KRT6B, CHRNB2, BRAF, BICD2, CDKN2A, APOA1, NOP56, ARID2, EZH2, STIM1,
TSC2, COG4, TNFRSF10A, DSPP, CFHR4, TH, SMAD3, AGRN, VKORC1, VPS41, ACVR1, PROC, SMARCB1, FILIP1L, PIK3R1, FKBP6, LECT2, WNT4, SEPTIN9, FBN2, CRK, FGFR3, SMARCE1, TUBA1A, LIMK1,
APOA2, RAD21, BEST2, BAZ1B, HLA-DRB1, COMT, HSPG2, RFC2, SLC2A1, DNMT3A, ACTA1, TRPV4, BUD23, GTF2IRD1, GLI3, PACS1, KANSL1, MLXIPL, PPP2R5D, MYOF, CETP, TGFBR1, GTF2I, CFI, LGALS7,
HMCN1, KCNJ5, TERT, B2M, DYNC1H1, CFHR2, TGM6, ERCC6, APCS, GSN, PNPT1, TGFBI, C2, TOLLIP, LMNA, RAX2, MSH2, CHRNA4, TCOF1
